# PMC7916307 F2

Organism: Homo sapiens
Source: Enrichr library PFOCR Pathways 2023
Set type: genes read from a pathway figure of a published paper
Resource: https://pfocr.wikipathways.org/

Genes (16):
EGFR, HDAC2, XIAP, KLF5, DROSHA, STAT3, NAIP, HSPA9, MDM2, PIAS1, XAF1, NAIP2, TRF, TF, TP53, BIRC5

Study: PMC7916307
